Organism: Homo sapiens
Source: miEAA, NPInter mature

microRNAs (12):
hsa-miR-132-3p, hsa-miR-21-3p, hsa-miR-590-3p, hsa-miR-3118, hsa-miR-433-3p, hsa-miR-5590-3p, hsa-miR-212-5p, hsa-miR-142-3p, hsa-miR-182-3p, hsa-miR-154-3p, hsa-miR-3681-3p, hsa-miR-134-5p

microRNA set: RP11-722M1.1
